# NFU1

Organism: Homo sapiens
Source: miEAA, miRTarBase mature

microRNAs (3):
hsa-let-7b-5p, hsa-miR-30a-5p, hsa-miR-99a-5p
